Gene set: H3K79me3_C2C12_mm9_1 (part 2 of 2)
Species: Mus musculus (genes given as human orthologs)
Database: Harmonizome dataset ENCODE Histone Modification Site Profiles
Set type: histone modification site profile
Association: gene-histone modification site profile associations by modification of histone near gene in cell line
Measurement: histone DNA-binding by ChIP-seq

Genes, continued:
NDUFA9, NDUFAB1, NDUFAF1, NDUFAF2, NDUFAF4, NDUFAF5, NDUFAF6, NDUFAF7, NDUFB11, NDUFB3, NDUFB4, NDUFB5, NDUFB6, NDUFB8, NDUFB9, NDUFC2, NDUFS1, NDUFS2, NDUFS3, NDUFS4, NDUFS5, NDUFS7, NDUFV2, NECAP2, NEDD4L,
NEDD8, NEK6, NELFB, NELFE, NEMF, NEO1, NEURL4, NFAT5, NFIC, NFKB1, NFKBIA, NFKBIL1, NFKBIZ, NFRKB, NFXL1, NGRN, NHLRC3, NHP2, NHSL3, NIBAN2, NIF3L1, NIN, NIP7, NIPA2, NISCH,
NIT1, NKIRAS1, NKRF, NKTR, NLK, NMD3, NME2, NMT1, NNAT, NOA1, NOAZFP, NOC3L, NOC4L, NOL10, NOL11, NOL12, NOL7, NOL8, NOL9, NOLC1, NOM1, NOMO1, NOP10, NOP14, NOP2,
NOP53, NOP56, NOP9, NOSIP, NPC2, NPLOC4, NPRL3, NR1D2, NR2C2, NR3C1, NRAS, NRBP1, NRDC, NRP2, NSA2, NSD2, NSD3, NSFL1C, NSMCE2, NSMCE3, NSRP1, NSUN2, NT5M, NTMT1, NTN1,
NUAK1, NUAK2, NUCKS1, NUCLEOLIN, NUDC, NUDCD2, NUDCD3, NUDT21, NUDT4, NUDT5, NUF2, NUFIP1, NUFIP2, NUMA1, NUP107, NUP133, NUP155, NUP188, NUP214, NUP35, NUP37, NUP43, NUP58, NUP85, NUP88,
NUP93, NUP98, NUTF2, NVL, NXF1, NXT1, OAT, OAZ1, OCIAD1, ODAD3, ODC1, OGFOD1, OGFR, OLA1, OPA1, OPA3, ORC1, ORC2, ORC4, ORC5, ORC6, ORMDL2, OSBP, OSBPL11, OSBPL3,
OSGEP, OSGIN1, OSGIN2, OST4, OSTC, OTUD1, OTUD5, OTUD6B, OVCA2, OXA1L, OXLD1, P3H4, P4HB, PABPN1, PACS2, PACSIN2, PAF1, PAFAH1B2, PAIP2, PAK1, PAK2, PALB2, PALM2AKAP2, PAM16, PAN2,
PAN3, PANK4, PAPSS1, PARD3, PARG, PARK7, PARP2, PARPBP, PARVA, PARVB, PAXIP1, PBDC1, PBRM1, PBX1, PCBP1, PCBP4, PCDH1, PCDHGC4, PCED1A, PCGF6, PCID2, PCIF1, PCLAF, PCM1, PCMT1,
PCNA, PCNT, PCYT2, PDAP1, PDCD10, PDCD11, PDCD6, PDCD7, PDCL, PDCL3, PDE12, PDE7A, PDF, PDGFA, PDGFB, PDGFC, PDGFRB, PDHX, PDIA3, PDIA4, PDIA6, PDLIM1, PDLIM7, PDPK1, PDPN,
PDRG1, PDS5A, PDSS1, PDXDC1, PDZD11, PDZD8, PEA15, PEBP1, PEDS1, PET100, PET117, PEX13, PEX14, PEX2, PEX5, PEX6, PFAS, PFDN1, PFDN2, PFDN5, PFDN6, PGAM5, PGGT1B, PGM1, PGP,
PGS1, PHAF1, PHB1, PHB2, PHC3, PHF12, PHF20, PHF20L1, PHF23, PHF3, PHF5A, PHF6, PHF7, PHGDH, PHRF1, PHTF2, PI4K2A, PI4K2B, PI4KB, PIBF1, PIEZO1, PIF1, PIGK, PIGL, PIGM,
PIGN, PIGQ, PIGW, PIK3C2A, PIK3CB, PIMREG, PIN1, PINX1, PIP4K2B, PIP4P1, PIP4P2, PIP5K1A, PIP5K1C, PITHD1, PITPNM1, PITRM1, PITX2, PJA2, PKM, PKN2, PLA2G15, PLAA, PLAU, PLAUR, PLCD3,
PLEKHA2, PLEKHF1, PLEKHH3, PLEKHJ1, PLEKHO2, PLIN2, PLK2, PLOD2, PLP2, PLPBP, PLPP2, PLRG1, PLSCR2, PLXNB2, PMEL, PML, PMM2, PMPCA, PMPCB, PMS2, PNN, PNO1, PNPT1, PNRC1, PNRC2,
POC5, POFUT2, POFUT4, POGLUT2, POLA2, POLB, POLD1, POLD2, POLD3, POLDIP2, POLE, POLE3, POLE4, POLH, POLN, POLQ, POLR1A, POLR1B, POLR1C, POLR1D, POLR1G, POLR1H, POLR1HASP, POLR2A, POLR2B,
POLR2C, POLR2D, POLR2E, POLR2F, POLR2G, POLR2H, POLR2I, POLR2J, POLR2K, POLR2L, POLR3A, POLR3C, POLR3D, POLR3F, POLR3H, POLR3K, POM121, POMGNT1, POMP, POMT2, POP4, POP7, POR, PPA1, PPAN,
PPARD, PPFIA1, PPIA, PPIB, PPIC, PPID, PPIG, PPIL1, PPIL4, PPIP5K2, PPM1D, PPM1G, PPME1, PPP1CA, PPP1R10, PPP1R11, PPP1R14B, PPP1R37, PPP1R3F, PPP2CB, PPP2R2D, PPP2R5A, PPP2R5D, PPP4C, PPP4R3A,
PPP4R3B, PPP5C, PPP6R3, PPTC7, PPWD1, PRC1, PRCC, PRDX1, PRDX2, PRDX5, PREB, PRELID1, PRELID3B, PRKAB1, PRKAR2B, PRKCSH, PRKDC, PRKRIP1, PRMT1, PRMT5, PRMT6, PRMT7, PROSER1, PRP4K, PRPF18,
PRPF3, PRPF31, PRPF38A, PRPF40A, PRPF6, PRPF8, PRPSAP1, PRR11, PRR12, PRR14L, PRR3, PRRC1, PRUNE2, PSAT1, PSEN1, PSMA1, PSMA2, PSMA3, PSMA4, PSMA5, PSMB4, PSMB5, PSMB6, PSMB7, PSMC1,
PSMC2, PSMC3, PSMC4, PSMC5, PSMC6, PSMD11, PSMD13, PSMD2, PSMD3, PSMD4, PSMD5, PSMD6, PSMD7, PSMD8, PSME3, PSME3IP1, PSMF1, PSMG2, PSMG3, PSMG4, PSPC1, PSPH, PTBP2, PTCD1, PTCD3,
PTDSS1, PTGER4, PTGES2, PTGR3, PTGS1, PTGS2, PTK2, PTMA, PTMS, PTP4A1, PTPN1, PTPN11, PTPN12, PTPN21, PTPN23, PTPN4, PTPN9, PTPRA, PTPRS, PTRH1, PTRHD1, PTTG1IP, PUM3, PUS1, PUS10,
PUS3, PUSL1, PVR, PWP1, PWP2, PXDC1, PXMP2, PYCR2, PYCR3, PYGO2, QKI, QPCTL, RAB11B, RAB11FIP3, RAB22A, RAB23, RAB24, RAB2B, RAB30, RAB34, RAB3GAP2, RAB40C, RAB5B, RAB5C, RAB5IF,
RAB7A, RAB8A, RABEP1, RABIF, RAD1, RAD17, RAD18, RAD21, RAD23A, RAD50, RAD51, RAD52, RAD54L2, RAD9A, RAE1, RAMAC, RAN, RANBP1, RANBP10, RANBP9, RAP1GDS1, RAPGEF1, RAPH1, RARG, RARS1,
RASA4, RBCK1, RBFOX2, RBIS, RBM10, RBM12B, RBM14, RBM15B, RBM18, RBM22, RBM25, RBM26, RBM27, RBM28, RBM3, RBM33, RBM34, RBM39, RBM4, RBM45, RBM4B, RBM5, RBM6, RBM7, RBM8A,
RBMX, RBMXL1, RBSN, RBX1, RCHY1, RCL1, RCN1, RCN2, RCOR1, RDH10, RECQL4, RECQL5, REEP3, RELA, RELCH, RELL2, RERE, RESF1, RETREG3, REXO1, REXO2, REXO4, RFC1, RFC4, RFC5,
RFNG, RFWD3, RHBDD1, RHNO1, RHOA, RHOB, RHOBTB3, RHOC, RHOG, RHOU, RIC1, RIN1, RIOK1, RIOK3, RITA1, RLIM, RMC1, RMDN3, RMND1, RMP64, RNASEH1, RNASEK, RND3, RNF111, RNF114,
RNF115, RNF121, RNF138, RNF139, RNF14, RNF149, RNF151, RNF167, RNF168, RNF181, RNF187, RNF2, RNF20, RNF25, RNF34, RNF40, RNF6, RNF7, RNGTT, RNH1, RNMT, RNPC3, RNPS1, RPA1, RPA2,
RPAIN, RPAP3, RPE, RPF1, RPF2, RPL10, RPL10A, RPL11, RPL12, RPL13, RPL13A, RPL14, RPL15, RPL17, RPL18, RPL18A, RPL19, RPL21, RPL22L1, RPL23A, RPL26, RPL27, RPL27A, RPL28, RPL29,
RPL3, RPL30, RPL31, RPL32, RPL34, RPL35, RPL35A, RPL36, RPL36A, RPL36AL, RPL37A, RPL38, RPL39, RPL4, RPL41, RPL5, RPL6, RPL7, RPL7A, RPL7L1, RPL8, RPL9, RPLP0, RPLP1, RPLP2,
RPN2, RPP14, RPP30, RPPH1, RPRD1A, RPRD1B, RPRD2, RPS10, RPS11, RPS12, RPS13, RPS15, RPS16, RPS17, RPS18, RPS19, RPS19BP1, RPS2, RPS20, RPS21, RPS23, RPS24, RPS25, RPS26, RPS27,
RPS27A, RPS27L, RPS28, RPS29, RPS3, RPS3A, RPS4X, RPS5, RPS6, RPS7, RPS8, RPS9, RPSA, RRAGA, RRAGC, RRM1, RRM2, RRN3, RRP1, RRP12, RRP36, RRP7A, RRP8, RRP9, RSBN1L,
RSL1D1, RSL24D1, RSRC1, RSRC2, RSU1, RTCA, RTCB, RTEL1, RTF2, RTN3, RTRAF, RUBCN, RUNX1, RUNX2, RUVBL1, RWDD1, RWDD4, RXRB, RYK, S100A10, S100A11, S100A4, S100A6, SAC3D1, SACM1L,
SAE1, SAMD4A, SAMD8, SAMHD1, SAMM50, SAP18, SAP30BP, SAP30L, SAR1A, SAR1B, SARNP, SART1, SART3, SASS6, SATB2, SAXO2, SBDS, SBNO1, SBNO2, SCAF1, SCAF8, SCAMP3, SCAMP4, SCAP, SCARNA13,
SCFD1, SCO1, SCO2, SCPEP1, SCRIB, SCYL1, SCYL2, SDAD1, SDC2, SDC4, SDCCAG8, SDE2, SDF2, SDF4, SDHA, SDHAF2, SDHB, SDHC, SDHD, SEC11A, SEC11C, SEC13, SEC16A, SEC23A, SEC23B,
SEC24B, SEC24C, SEC24D, SEC61A2, SEC61B, SEC61G, SECISBP2, SELENOF, SELENOH, SELENOK, SELENOW, SEMA3E, SENP3, SENP5, SENP6, SENP7, SEPTIN11, SEPTIN7, SERAC1, SERF2, SERINC3, SERINC4, SERP1, SERPINE1, SERPINF1,
SERTAD1, SERTAD2, SERTAD3, SESN2, SESTD1, SET, SETD1A, SETD1B, SETD3, SETDB2, SETX, SF3A1, SF3A2, SF3A3, SF3B2, SF3B3, SF3B4, SF3B5, SF3B6, SFPQ, SFR1, SFSWAP, SFXN1, SGO1, SGPL1,
SH2B3, SH3BP5L, SH3GLB2, SH3YL1, SHARPIN, SHC1, SHCBP1, SHMT1, SHMT2, SHOC2, SIDT2, SIGMAR1, SIMC1, SIN3B, SINHCAF, SIPA1L3, SIRAL2, SIRT3, SIRT7, SIX4, SKA2, SKA3, SKIC2, SKIC8, SLBP,
SLC10A7, SLC11A2, SLC16A11, SLC18A1, SLC1A4, SLC25A10, SLC25A11, SLC25A17, SLC25A25, SLC25A29, SLC25A30, SLC25A32, SLC25A36, SLC25A44, SLC25A46, SLC25A5, SLC25A53, SLC30A5, SLC30A6, SLC30A7, SLC31A1, SLC33A1, SLC35A4, SLC35A5, SLC35B1,
SLC35B3, SLC35E1, SLC35E2A, SLC35E3, SLC35E4, SLC38A6, SLC39A6, SLC39A7, SLC39A9, SLC3A2, SLC44A2, SLC48A1, SLC4A7, SLC61A1, SLC6A6, SLC71A1, SLC71A2, SLC7A5, SLC7A6, SLC7A6OS, SLC9A1, SLC9A5, SLC9A8, SLF1, SLF2,
SLIRP, SLMAP, SLU7, SLX4, SLX4IP, SLX9, SMAD1, SMAD2, SMAD7, SMAP2, SMARCA4, SMARCA5, SMARCAD1, SMARCC2, SMARCD1, SMARCD2, SMC2, SMC3, SMC4, SMC5, SMCR8, SMDT1, SMG1, SMG6, SMG8,
SMIM12, SMIM15, SMIM18, SMIM7, SMPD4, SMTN, SMU1, SMUG1, SMYD2, SMYD4, SMYD5, SNAP23, SNAPC1, SNAPC3, SNAPC4, SNF8, SNHG1, SNHG10, SNHG12, SNHG3, SNHG5, SNHG6, SNHG7, SNHG8, SNHG9,
SNIP1, SNN, SNORA16A, SNORA17A, SNORA17B, SNORA19, SNORA21, SNORA24, SNORA26, SNORA28, SNORA2B, SNORA2C, SNORA31, SNORA33, SNORA3A, SNORA41, SNORA44, SNORA47, SNORA52, SNORA5C, SNORA61, SNORA62, SNORA64, SNORA65, SNORA68,
SNORA69, SNORA70, SNORA74A, SNORA78, SNORA7A, SNORA81, SNORD100, SNORD110, SNORD12, SNORD15A, SNORD15B, SNORD17, SNORD19, SNORD1A, SNORD1B, SNORD1C, SNORD2, SNORD22, SNORD32A, SNORD33, SNORD34, SNORD35A, SNORD35B, SNORD37, SNORD38A,
SNORD42A, SNORD42B, SNORD43, SNORD45B, SNORD47, SNORD49A, SNORD49B, SNORD4A, SNORD52, SNORD55, SNORD58B, SNORD61, SNORD65, SNORD68, SNORD69, SNORD7, SNORD72, SNORD73A, SNORD73B, SNORD82, SNORD83B, SNORD87, SNORD88A, SNORD88C, SNORD91A,
SNORD92, SNORD93, SNORD95, SNORD96A, SNORD99, SNRNP200, SNRNP40, SNRNP48, SNRPA, SNRPA1, SNRPB, SNRPB2, SNRPC, SNRPD1, SNRPD2, SNRPD3, SNRPE, SNRPF, SNRPG, SNU13, SNW1, SNX1, SNX11, SNX12, SNX13,
SNX17, SNX2, SNX27, SNX3, SNX4, SNX5, SNX6, SOCS1, SOCS3, SOCS4, SOCS5, SOCS6, SON, SOX9, SPACA6, SPAG5, SPARC, SPART, SPAST, SPATA2, SPATS2, SPC24, SPC25, SPCS1, SPCS2,
SPCS3, SPDL1, SPEN, SPG7, SPHK2, SPNS1, SPPL2B, SPRTN, SPRYD3, SPTLC2, SPTSSA, SPTY2D1, SQSTM1, SRD5A1, SREK1, SRF, SRFBP1, SRM, SRP14, SRP19, SRP68, SRP72, SRPRA, SRR, SRRT,
SRSF1, SRSF11, SRSF2, SRSF3, SRSF6, SRXN1, SSBP1, SSH2, SSNA1, SSR1, SSR2, SSR4, ST13, ST6GALNAC4, ST7L, STAM, STAM2, STAMBPL1, STARD3, STARD4, STARD6, STARD7, STIL, STK16, STK25,
STK36, STK38, STK4, STMN1, STON1, STRADB, STRAP, STRN, STRN3, STT3A, STUB1, STX11, STX16, STX18, STX5, STXBP1, STXBP3, STXBP4, STXBP5, STYX, SUB1, SUCLA2, SUCLG1, SUCO, SUDS3,
SUFU, SUGP1, SUGT1, SUMO1, SUMO3, SUN2, SUPT16H, SUPT3H, SUPT5H, SUPT6H, SUPV3L1, SURF1, SURF2, SURF6, SUV39H1, SUZ12, SWI5, SWT1, SYDE1, SYMPK, SYNCRIP, SYNGR2, SYNJ2, SYNJ2BP, SYPL1,
SYS1, SYT13, SYVN1, SZRD1, SZT2, TACC3, TACO1, TADA2B, TAF1, TAF11, TAF2, TAF5, TAF5L, TAF7, TAF9, TAGLN2, TAOK2, TARBP2, TARDBP, TASP1, TATDN1, TAX1BP3, TBC1D10B, TBC1D15, TBC1D22A,
TBC1D31, TBCB, TBCC, TBCCD1, TBCD, TBCE, TBCEL, TBCK, TBP, TCF12, TCF25, TCF3, TCF7L2, TCIRG1, TCP1, TCTA, TDP2, TECPR2, TECR, TELO2, TENT2, TERF1, TERF2, TERF2IP, TES,
TEX10, TEX30, TFAM, TFB2M, TFG, TFIP11, TFPT, TGDS, TGFB1I1, TGFBR2, TGFBRAP1, TGIF1, TGOLN2, THADA, THAP1, THAP4, THAP6, THAP7, THOC1, THOC2, THOC3, THOC5, THOC6, THUMPD1, THUMPD3,
TIA1, TIAL1, TIAM2, TICRR, TIGAR, TIGD5, TIMM10, TIMM10B, TIMM13, TIMM17A, TIMM22, TIMM23, TIMM29, TIMM44, TIMM50, TIMM8B, TIMM9, TIMMDC1, TIMP1, TIMP2, TIPIN, TK1, TKT, TLK2, TM2D2,
TM9SF1, TM9SF4, TMA16, TMA7, TMBIM4, TMCC3, TMED2, TMED5, TMED7, TMED9, TMEFF1, TMEM115, TMEM116, TMEM123, TMEM129, TMEM131, TMEM132A, TMEM138, TMEM161B, TMEM167A, TMEM167B, TMEM168, TMEM183A, TMEM184B, TMEM184C,
TMEM186, TMEM201, TMEM203, TMEM208, TMEM222, TMEM230, TMEM234, TMEM258, TMEM263, TMEM43, TMEM60, TMEM63B, TMEM65, TMEM69, TMEM70, TMEM95, TMEM97, TMOD3, TMSB10, TMTC3, TMX1, TMX2, TMX3, TNFAIP1, TNFAIP2,
TNFRSF1A, TNFRSF1B, TNK2, TNKS, TNKS2, TNNC1, TNRC18, TNS2, TOB1, TOMM20, TOMM22, TOMM34, TOMM40, TOMM5, TOMM6, TOMM7, TOP2A, TOP2B, TOP3A, TOPBP1, TOPORS, TOR1A, TOR1AIP1, TOR1AIP2, TOX4,
TP53, TP53BP2, TP53RK, TPCN1, TPI1, TPM1, TPM2, TPM4, TPRA1, TPST2, TPT1, TRA2A, TRABD, TRAF2, TRAF3, TRAF4, TRAF6, TRAF7, TRAIP, TRAK2, TRAM1, TRAP1, TRAPPC10, TRAPPC11, TRAPPC13,
TRAPPC3, TRAPPC4, TRAPPC5, TRAPPC6B, TRAPPC8, TRDMT1, TRIB1, TRIM11, TRIM16, TRIM23, TRIM3, TRIM33, TRIM37, TRIM39, TRIM44, TRIM46, TRIM8, TRIP10, TRIP13, TRIP6, TRMT1, TRMT112, TRMT1L, TRMT2A, TRMT5,
TRMT6, TRMT61A, TRNAU1AP, TRNT1, TROAP, TRPC2, TRRAP, TRUB2, TSC1, TSC22D1, TSEN2, TSHZ3, TSLIG2, TSLIG3A, TSN, TSNAX, TSNAXIP1, TSPAN14, TSPAN31, TSPAN4, TSPO, TSPYL1, TSR2, TSR3, TSSK6,
TSTD2, TTC1, TTC13, TTC14, TTC16, TTC17, TTC19, TTC23, TTC39B, TTC9C, TTF1, TTK, TTLL11, TTLL4, TTLL5, TTYH2, TUBA1A, TUBA1B, TUBA4A, TUBB, TUBB4B, TUBGCP4, TUBGCP5, TUFM, TUSC3,
TUT1, TUT7, TWF1, TWNK, TXLNA, TXN2, TXNDC11, TXNDC12, TXNDC17, TXNDC5, TXNL4B, TXNRD2, TYMS, TYW2, TYW5, U2AF1, U2AF2, U2SURP, UBA2, UBA5, UBA52, UBAC1, UBAC2, UBALD1, UBAP2L,
UBB, UBC, UBE2C, UBE2D1, UBE2J1, UBE2J2, UBE2L3, UBE2M, UBE2O, UBE2Q1, UBE2R2, UBE2S, UBE2V2, UBE3B, UBE4A, UBE4B, UBFD1, UBL5, UBLCP1, UBN1, UBN2, UBOX5, UBQLN4, UBR2, UBR4,
UBR5, UBR7, UBTD2, UBXN1, UBXN4, UFD1, UFM1, UHMK1, UIMC1, UMPS, UNC50, UPF2, UQCC1, UQCC4, UQCC5, UQCR10, UQCR11, UQCRB, UQCRC1, UQCRC2, UQCRFS1, UQCRQ, URB1, URB2, URGCP,
USB1, USF1, USO1, USP1, USP12, USP15, USP16, USP19, USP20, USP22, USP3, USP32, USP33, USP36, USP38, USP39, USP4, USP48, USP5, USP8, USPL1, UTP11, UTP15, UTP18, UTP20,
UTP23, UTP25, UTP3, UTP4, UTP6, UTRN, VAMP2, VAMP3, VANGL1, VASP, VAV2, VBP1, VCF1, VCPIP1, VCPKMT, VEGFA, VHL, VIPAS39, VKORC1L1, VMA12, VMA21, VMA22, VMAC, VMP1, VPS16,
VPS18, VPS26A, VPS26B, VPS26C, VPS35, VPS36, VPS37A, VPS4A, VPS50, VPS51, VPS52, VPS72, VTI1A, WAC, WARS1, WASF1, WASF2, WASHC4, WASHC5, WASL, WBP11, WBP1L, WDHD1, WDPCP, WDR1,
WDR12, WDR18, WDR20, WDR25, WDR27, WDR3, WDR36, WDR43, WDR46, WDR48, WDR53, WDR55, WDR70, WDR74, WDR75, WDR76, WDR77, WDR89, WHR1, WIPF2, WIPI2, WRAP53, WSB1, WTAP, WWTR1,
XAB2, XBP1, XPC, XPNPEP3, XPO1, XPO5, XPO6, XPO7, XRCC2, XRCC4, XRN1, XRN2, XRRA1, XTBD1, YAE1, YARS2, YBEY, YBX1, YEATS4, YIPF2, YIPF3, YIPF5, YIPF6, YTHDC1, YWHAE,
ZBTB14, ZBTB17, ZBTB21, ZBTB25, ZBTB26, ZBTB33, ZBTB39, ZBTB41, ZBTB43, ZBTB44, ZBTB6, ZBTB9, ZC3H10, ZC3H13, ZC3H3, ZCCHC10, ZCCHC17, ZCCHC24, ZCCHC4, ZCCHC7, ZCCHC9, ZDHHC12, ZDHHC16, ZDHHC21, ZDHHC3,
ZDHHC5, ZDHHC6, ZDHHC8, ZFAND2A, ZFAND6, ZFC3H1, ZFHX4, ZFP36, ZFP36L1, ZFP36L2, ZFP62, ZFP90, ZFPL1, ZGPAT, ZIK1, ZKSCAN3, ZMAT5, ZMIZ2, ZMPSTE24, ZMYM2, ZMYM4, ZMYM5, ZMYND19, ZMYND8, ZNF106,
ZNF142, ZNF143, ZNF148, ZNF212, ZNF213, ZNF250, ZNF260, ZNF266, ZNF275, ZNF280B, ZNF282, ZNF292, ZNF3, ZNF317, ZNF319, ZNF322, ZNF335, ZNF397, ZNF408, ZNF410, ZNF426, ZNF428, ZNF436, ZNF451, ZNF48,
ZNF512, ZNF516, ZNF519, ZNF565, ZNF574, ZNF606, ZNF638, ZNF639, ZNF644, ZNF655, ZNF664, ZNF665, ZNF672, ZNF697, ZNF7, ZNF703, ZNF707, ZNF770, ZNF771, ZNF777, ZNF787, ZNF799, ZNF830, ZNF878, ZNFX1,
ZNHIT2, ZNHIT3, ZNRD2, ZNRF2, ZPR1, ZRANB2, ZRSR2, ZSCAN21, ZSCAN25, ZSCAN26, ZSCAN29, ZSWIM1, ZSWIM3, ZSWIM7, ZUP1, ZW10, ZWILCH, ZZEF1, ZZZ3
